Relations of Homo sapiens TPO in curated interaction databases, through Pathway Commons

TPO interacts with DUOX1 (HPRD) [PMID 15561711]; ELK1 (IntAct) [PMID 27852061]; FOXE1 (IntAct) [PMID 27852061]; TXNDC11 (HPRD) [PMID 15561711].